Organism: Homo sapiens
Source: Harmonizome dataset Pathway Commons Protein-Protein Interactions
Set type: interacting protein
Association: protein-protein associations from low-throughput or high-throughput protein-protein interaction data
Measurement: association by data aggregation

Genes (10):
- COLGALT1 (collagen beta(1-O)galactosyltransferase 1)
- COLGALT2 (collagen beta(1-O)galactosyltransferase 2)
- CRTAP (cartilage associated protein)
- P3H1 (prolyl 3-hydroxylase 1)
- P3H2 (prolyl 3-hydroxylase 2)
- P3H3 (prolyl 3-hydroxylase 3)
- PLOD1 (procollagen-lysine,2-oxoglutarate 5-dioxygenase 1)
- PLOD2 (procollagen-lysine,2-oxoglutarate 5-dioxygenase 2)
- PLOD3 (procollagen-lysine,2-oxoglutarate 5-dioxygenase 3)
- PPIB (peptidylprolyl isomerase B)

Set: COL28A1
collagen, type XXVIII, alpha 1. COL28A1 belongs to a class of collagens containing von Willebrand factor (VWF; MIM 613160) type A (VWFA) domains (Veit et al., 2006 [PubMed 16330543]).[supplied by OMIM, Nov 2010] (NCBI Entrez Gene Database, 340267)
Link: http://www.ncbi.nlm.nih.gov/gene/340267
